Disease: arterial tortuosity syndrome
Species: Danio rerio
Database: Alliance of Genome Resources disease annotations
Description: A connective tissue disease that is characterized by elongation and generalized tortuosity of the major arteries including the aorta.
Identifier: DOID:0050645
Synonyms: arterial tortuosity; ATS; SLC2A10-RELATED CONDITION
Parent terms: is a syndrome; is a connective tissue disease; is a Vascular Malformations; is a Joint Instability; is a Genetic Skin Diseases
Evidence codes: IEA electronic annotation

Associated genes (4):
- mus81 (MUS81 structure-specific endonuclease subunit): implicated via orthology, IEA based on Mus81 (Mmu)
- slc2a10 (solute carrier family 2 member 10): implicated via orthology, IEA based on SLC2A10 (Hsa), Slc2a10 (Mmu)
- efemp2a (EGF-like fibulin extracellular matrix protein 2a): implicated via orthology, IEA based on EFEMP2 (Hsa)
- efemp2b (EGF-like fibulin extracellular matrix protein 2b): implicated via orthology, IEA based on EFEMP2 (Hsa)
